Organism: Rattus norvegicus
Source: Rat Genome Database disease ontology annotations
Evidence codes: IEP expression pattern; IMP mutant phenotype; ISO sequence orthology

Genes annotated directly (70):
- Pdx1 (pancreatic and duodenal homeobox 1): ISO from ClinVar PMID:25741868
- Ins2 (insulin 2): ISO from CTD PMID:21779873
- Ccl5 (C-C motif chemokine ligand 5): ISO PMID:16306328
- Prdx3 (peroxiredoxin 3): IEP PMID:27523322
- Wfs1<em1Ptsn>: treatment, IMP PMID:29976929
- Ech1 (enoyl-CoA hydratase 1): treatment, ISO PMID:31961704
- Cd36 (CD36 molecule): ISO from CTD PMID:14640889
- Gipr (gastric inhibitory polypeptide receptor): ISO PMID:10611300
- Wfs1 (wolframin ER transmembrane glycoprotein): treatment, IMP PMID:29976929
- Nr5a2 (nuclear receptor subfamily 5, group A, member 2): ISO from CTD PMID:29515023
- Coq2 (coenzyme Q2, polyprenyltransferase): IEP PMID:26296322
- Ppargc1a (PPARG coactivator 1 alpha): ISO PMID:19158402
- Slc27a1 (solute carrier family 27 member 1): IEP PMID:15281014
- Tlr4 (toll-like receptor 4): ISO from CTD PMID:33254826
- Sqstm1 (sequestosome 1): ISO from CTD PMID:33933676
- Asip (agouti signaling protein): ISO from CTD PMID:25620042
- Lepr<em4Lizh>: IMP PMID:26537785
- Jak2 (Janus kinase 2): treatment, ISO PMID:23223021
- Tmem70 (transmembrane protein 70): ISO from ClinVar PMID:25741868
- Hnf4a (hepatocyte nuclear factor 4, alpha): ISO from ClinVar PMID:24097065
- Mir34a (microRNA 34a): ISO from CTD PMID:23834033
- Neurod1 (neuronal differentiation 1): susceptibility, ISO PMID:15277395
- mt-Atp6 (ATP synthase 6, mitochondrial): ISO from CTD PMID:18273840
- Prkaa1 (protein kinase AMP-activated catalytic subunit alpha 1): ISO from CTD PMID:19934007
- Agtr1a (angiotensin II receptor, type 1a): ISO from CTD PMID:11564974
- Prkaa2 (protein kinase AMP-activated catalytic subunit alpha 2): ISO PMID:12511592; ISO from CTD PMID:19934007
- Rarres2 (retinoic acid receptor responder 2): ISO from CTD PMID:22355640
- Xbp1 (X-box binding protein 1): ISO from CTD PMID:27325692
- Lep (leptin): IMP PMID:22948215; ISO from CTD PMID:21315688
- Pcsk1 (proprotein convertase subtilisin/kexin type 1): ISO PMID:19034419
- Nus1 (NUS1 dehydrodolichyl diphosphate synthase subunit): ISO from CTD PMID:33812996
- Cyp1b1 (cytochrome P450, family 1, subfamily b, polypeptide 1): ISO from CTD PMID:27036855
- Adipor2 (adiponectin receptor 2): treatment, IEP PMID:23797890
- Plekhs1 (pleckstrin homology domain containing S1): IEP PMID:27523322
- Slc12a2 (solute carrier family 12 member 2): ISO from CTD PMID:22872759
- Igf1r (insulin-like growth factor 1 receptor): ISO from ClinVar
- Apoc3 (apolipoprotein C3): ISO PMID:11959336
- Glp1r (glucagon-like peptide 1 receptor): susceptibility, ISO PMID:8898756
- Neil1 (nei-like DNA glycosylase 1): ISO from CTD PMID:21285402
- Neurog3 (neurogenin 3): susceptibility, ISO PMID:15277395
- Scd (stearoyl-CoA desaturase): ISO from CTD PMID:21661758
- Pik3r1 (phosphoinositide-3-kinase regulatory subunit 1): ISO from CTD PMID:33567340
- Plac8 (placenta associated 8): IEP PMID:26296322
- Lepr (leptin receptor): IMP PMID:26537785; IMP PMID:27465994; ISO from CTD PMID:19452630
- Lamtor5 (late endosomal/lysosomal adaptor, MAPK and MTOR activator 5): ISO from CTD PMID:29259128
- Gpx4 (glutathione peroxidase 4): ISO from CTD PMID:26042203
- Pon1 (paraoxonase 1): ISO PMID:11889198
- Ahr (aryl hydrocarbon receptor): ISO from CTD PMID:31306034
- Insr (insulin receptor): ISO from CTD PMID:10949030; ISO PMID:10949030
- Lep<em1Sage>: IMP PMID:22948215
- Sirt1 (sirtuin 1): ISO from CTD PMID:21321189
- Mir125a (microRNA 125a): ISO PMID:31988048
- Agt (angiotensinogen): ISO from CTD PMID:26704350
- Metrnl (meteorin-like, glial cell differentiation regulator): ISO from CTD PMID:30213948
- Il7 (interleukin 7): ISO from CTD PMID:20376352
- Pax6 (paired box 6): ISO PMID:19034419
- RT1-Ba (RT1 class II, locus Ba): susceptibility, ISO PMID:15602651
- Cnr1 (cannabinoid receptor 1): ISO from CTD PMID:26563389
- Lepr<em2Mcwi>: IMP PMID:27465994
- Cubn (cubilin): ISO from ClinVar
- Prdx4 (peroxiredoxin 4): ISO from CTD PMID:20446767
- Hspd1 (heat shock protein family D (Hsp60) member 1): disease progression, ISO PMID:11591125
- Nr1h4 (nuclear receptor subfamily 1, group H, member 4): ISO from CTD PMID:37888683
- Rapgef3 (Rap guanine nucleotide exchange factor 3): ISO from CTD PMID:27381457
- Hnf1a (HNF1 homeobox A): susceptibility, ISO PMID:15277395
- Dusp1 (dual specificity phosphatase 1): resistance, ISO PMID:16814733
- Frk (fyn-related Src family tyrosine kinase): ISO from CTD PMID:17179392
- Nfe2l2 (NFE2 like bZIP transcription factor 2): ISO from CTD PMID:33933676
- Nono (non-POU domain containing, octamer-binding): ISO from CTD PMID:29358041
- Ikbkb (inhibitor of nuclear factor kappa B kinase subunit beta): ISO from CTD PMID:31095431

Disease: glucose intolerance
A pathological state in which BLOOD GLUCOSE level is less than approximately 140 mg/100 ml of PLASMA at fasting, and above approximately 200 mg/100 ml plasma at 30-, 60-, or 90-minute during a GLUCOSE TOLERANCE TEST. This condition is seen frequently in DIABETES MELLITUS, but also occurs with other diseases and MALNUTRITION.
Identifier: DOID:10603
Synonyms: glucose intolerances; glucose malabsorption; impaired glucose tolerance; impaired glucose tolerances; malabsorption of glucose
Parent terms: is a hyperglycemia
